Organism: Homo sapiens
Source: Harmonizome dataset GO Biological Process Annotations 2023
Set type: biological process
Association: gene-biological process associations from curated gene annotations
Measurement: association by literature curation

Genes (78):
SAA1, TGFB2, PDE4B, CD177, UMOD, PPIA, CCL23, CCL4, CCL25, CCL14, PPBP, PRTN3, PIKFYVE, PECAM1, CXCL10, CCL3, CX3CL1, CCL2, EDN2, CCL19, JAML, CCL24, GP2, CXCL1, CCL5,
PIP5K1C, S100A8, CXADR, SYK, EMP2, CCL17, XCL1, CXCL5, FCER1G, LOC100130520, CXCL6, CCL21, XCL2, PIK3CD, EDN3, PF4, S100A9, CCL18, S100A12, ITGB2, CXCR1, PIK3CG, CCL13, CCL15, IRAK4,
KLF5, PPIB, CXCL8, CCL26, PF4V1, GBF1, BSG, EDN1, CXCL3, PLA2G1B, CXCL9, CCL20, CCL22, LGALS3, CCL16, CCL11, NCKAP1L, CCL1, CCL3L1, SRP54, CCL7, CCL4L1, CXCR2, CXCL11, CXCL13,
TREM1, CCL8, CXCL2

Set: neutrophil migration
The movement of an neutrophil within or between different tissues and organs of the body. (Gene Ontology, GO_1990266)
Link: http://amigo.geneontology.org/amigo/term/GO_1990266
